Organism: Bos taurus
Source: Gene Ontology annotations
Aspect: molecular function
Evidence codes: IEA electronic annotation

Genes annotated directly (1):
- CRYM (crystallin mu): enables, IEA

GO term: pyrroline-2-carboxylate reductase activity
Catalysis of the reaction: L-proline + NAD(P)+ = 1-pyrroline-2-carboxylate + NAD(P)H + H+.
Identifier: GO:0050241
Parent terms: is a oxidoreductase activity, acting on the CH-NH group of donors, NAD or NADP as acceptor
